SETDB2 (SET domain bifurcated histone lysine methyltransferase 2)
Homo sapiens, ChEA3 tissue library, osteoblast

Content: genes co-expressed with the factor in samples of this tissue

Co-expressed genes (300):
TRPM7, VPS13C, GPC6, ANKRD44, STXBP5, CCDC171, TULP4, KIAA0825, DYNC2H1, PRDM5, POFUT3, HIPK3, HERC1, PYGO1, DSE, DNM1P47, AC013264.1, ADGB, MGA, UNC5C, FRRS1, LYST, DNAH7, MDN1, TMEM33,
UBE2D3P3, CEP162, USH2A, DSEL, NOTCH2NLA, HSPD1P11, RP1-37M3.8, PFKFB2, SLFN5, UVRAG, LPIN1, FNIP1, ANKRD36C, ICA1L, ZNF490, TAS2R13, MAPK9, SLCO4C1, ZBED6, SETX, C17orf78, UTRN, CYP20A1, VNN3P, PDE1A,
MYCBP2, KCND2, CC2D2B, BCL2, EVI2A, RP11-144O23.22, FMO5, ZBTB20, RSU1P3, BIRC6, SHPRH, AC000367.1, ACAP2, ZNF141, SMG1P3, DNAJC13, EYA1, RNF169, CPLANE1, RP11-768G7.1, B3GALNT1P1, ZNF121, MAGI2, RP4-654C18.1, STXBP4,
RPL35AP23, BLTP1, DNAJC19P8, TOGARAM1, ZNF442, AC008171.1, RP11-43D4.2, ZNF652, ZSCAN31, RASAL2, RP11-21M7.2, AP000769.1, RP11-176H8.1, ZYG11B, SHOC1, RP1-27C22.1, RP11-226E21.4, PHF3, FHIP1A, HLA-DPB2, TIGD1, RICTOR, RP11-430H12.2, FAM151B, EIF4E2P1,
RP11-1J11.1, RP11-673D15.7, PCDH18, AC093084.1, FAM133CP, TRAPPC8, AL358113.1, H2AC4, AC083875.2, RPS26P5, OR3D1P, APOBEC4, AP000857.2, TAS2R30, RPS3AP42, ERCC6L2, TMEM14EP, NNT, ANAPC10P1, KRT18P15, POU5F2, TENM4, GRAMD4P7, RP11-484L7.2, STON2,
GDAP2, SPATA13, SOD2P1, OMG, CHCHD4P5, TRAPPC2P2, RP11-320P11.1, NFU1P2, RP11-180I4.1, RP11-475D10.5, RP11-420B22.2, OR12D3, SLC38A6, SLC25A47P1, GAN, SAYSD1, BICC1, DUTP7, RP11-453N18.1, CADPS2, LHFPL5, TRAPPC3L, AC092881.1, VPS13B, H1-5,
HECA, ZNF426, H2AC21, HMGB1P7, USP34, MTRNR2L12, RP11-19G24.2, DIP2C-AS1, CBX5P1, DDX3P2, WDR7, NBAS, MTRNR2L10, ACACA, KIAA0513, ZNF407, RPL21P23, ATMIN, INSIG1, ZNF557, RP11-277I20.2, PPEF2, MARK2P8, H2BC13, RP11-393I2.2,
ZNF106, RIMBP3C, PLLP, TDRD3, RP11-182I10.2, CTD-2008O4.1, ARFGEF2, SMAD2, RP11-795J1.2, H2BC10, FAM216B, SLC16A7, PPP1R17, ATG2B, PLCG2, RP11-3K24.3, SBF2, IL7, AC005086.3, HSBP1P1, AC004945.1, PSAPL1, SOX4, RP11-211A18.1, H4C4,
KCNJ13, CTA-298G8.2, DMXL1, ZFYVE26, LRBA, KLHL24, GNG10P1, SLC30A7, TECRL, GCSAML, RP11-81B10.2, RP11-567O18.1, RP11-252A24.2, RP11-613M10.8, N4BP2, RP11-532F6.2, CYP46A1, RAB37, AP000925.2, TAS2R64P, AC013286.1, RALGAPA1P1, ELOBP4, SUMO2P14, RPSAP57,
RESF1, RP4-777G9.1, KANSL1L, RP11-613H2.1, ARHGAP12, RPL18P10, ATM, FMO3, CTB-159G17.4, TNPO1P1, RP11-170N16.2, H2AC17, GS1-165B14.2, CYP51A1, SLC1A6, PTPN13, RP11-603K19.1, UHRF2P1, RP11-646I6.3, HLA-Z, AC069063.1, RP11-324F21.1, SNRPGP18, TATDN1P1, SLC2A3P2,
RP11-410C4.2, RP11-208G20.3, OR7E2P, ZNF221, H2BC3, DELEC1, TBL1XR1, ZNF808, VCPIP1, AP3B2, RP5-979D14.1, CTD-2278B20.1, SNRPCP17, SNX2P2, ZNF252P, POLR3DP1, PALS2, AC069063.2, NIP7P3, ZNF780A, MPPED2, KRT18P12, GAPDHP54, VPS13D, HNRNPA1P29,
MKRN5P, FAM76A, CTB-20D2.1, PELI2, MTRNR2L1, H1-4, GPR137C, RPS4XP5, RPS16P5, RP11-124L9.1, RP11-424M22.1, ANKAR, OR7E13P, BMS1P22, ZNF555, RP1-34B20.21, SMG1P1, H2AC14, ILF2P1, BAZ2B, USP17L7, LONRF2P1, TXNRD3, ERBIN, ARHGAP15
